Cell type: Loop of Henle cell, Kidney
Species: Mus musculus
Database: CellMarker 2.0
Papers: Sex-specific and pleiotropic effects underlying kidney function identified from GWAS meta-analysis. Nature communications 2019 (PMID 31015462) | Single-Cell Profiling of AKI in a Murine Model Reveals Novel Transcriptional Signatures, Profibrotic Phenotype, and Epithelial-to-Stromal Crosstalk. Journal of the American Society of Nephrology : JASN 2020 (PMID 33115917) | Single cell regulatory landscape of the mouse kidney highlights cellular differentiation programs and disease targets. Nature communications 2021 (PMID 33859189)
Tissue: Kidney
Condition: normal

Marker genes (5):
- Cgnl1 (cingulin-like 1): experiment (PMID 31015462)
- Irx1 (Iroquois homeobox 1): experiment (PMID 31015462)
- Ppp1r1b (protein phosphatase 1, regulatory inhibitor subunit 1B): experiment (PMID 31015462)
- Slc12a1 (solute carrier family 12, member 1): experiment (PMID 33859189)
- Umod (uromodulin): experiment (PMID 33859189)
